Organism: Homo sapiens
Source: Enrichr library Rummagene signatures
Set type: gene sets mined from supplementary tables of open-access papers
Resource: https://rummagene.com/

Labelled down (64):
AGBL5, ANG, APOB, ATP5F1B, ATP5MK, CCDC186, CHPF2, EEF2, EIF4G1, EML2, GNL3, HES1, HPS4, HSPA5, HSPA8, IST1, ITIH2, JCHAIN, KHDC4, LSS, LZTS3, MEIS3, MEIS3P1, MEIS3P2, MT-ND5,
MT-ND6, MT1X, MT2A, NCAPD2, NDUFAF3, NOSIP, NSRP1, NUCLEOLIN, PAN2, PGA3, PGA4, PGA5, PGC, PHC2, PHGR1, PLAT, PLCG2, PLXDC1, PNPLA6, PPAN, PPAN-P2RY11, RALGAPA1, RC3H2, RPL23A, RPL3,
RPL32, RPL5, RPS3A, RTL1, SCOC, SLC13A3, TBC1D5, TFF1, TMEM107, TNPO2, TPT1, TPT1P8, TRRAP, UBAP2

Set: PMC7672124-Table 1.XLSX-down Treat Vs Control-Unnamed 7
Study: PMC7672124
